Relations of Homo sapiens HCRTR1 in curated interaction databases, through Pathway Commons

HCRTR1 interacts with APLNR (IntAct) [PMID 31668922]; ARRB1 (BioGRID) [PMID 21378163]; ARRB2 (BioGRID) [PMID 21378163]; CNR1 (HPRD) [PMID 12690115]; GHSR (IntAct) [PMID 28717967]; HCRT (HPRD) [PMID 9491897]; LEPR (IntAct) [PMID 28717967]; OPRK1 (IntAct) [PMID 31668922].